# WAY-381696

Organism: Homo sapiens
Source: Probes & Drugs

Targets (4):
- LMNA (lamin A/C): biochemical pActivity 5.0
- PTPN11 (protein tyrosine phosphatase non-receptor type 11): biochemical pActivity 4.65
- SMN1 (survival of motor neuron 1, telomeric): biochemical pActivity 5.15
- SCN10A (sodium voltage-gated channel alpha subunit 10): biochemical pActivity 8.4
